CEFPIRAMIDE
Homo sapiens, Probes & Drugs

Targets (7):
- DACA: inhibitor; drug target
- DACB: inhibitor; drug target
- DACC: inhibitor; drug target
- FTSI: inhibitor; drug target
- MRCA: inhibitor; drug target
- MRCB: inhibitor; drug target
- MRDA: inhibitor; drug target
